Diabetic Foot
Homo sapiens, DisGeNET, all sources

UMLS: C0206172
Class: Disease or Syndrome

Score 0.1 to 0.3 (3):
- MAPK14 (mitogen-activated protein kinase 14)
- TRDN (triadin)
- UNC5D (unc-5 netrin receptor D)

Score below 0.1, mostly text-mined (36):
CRP, TGFB1, BTK, DEFB4A, DPP4, EDN1, HSPA1B, CXCL8, INS, LPA, NOS3, TNFRSF11B, SERPINE1, PLG, PON1, CXCL5, SHBG, TGFB2, TGFB3, TGFBR1, TGFBR2, TLR2, FGF23, SELENBP1, KL,
ADIPOQ, SIRT1, TLR9, CCHCR1, SMIM10L2A, MIR146A, MIR203A, MIR375, SMIM10L2B, C20orf181, RN7SL263P
